Organism: Mus musculus (genes given as human orthologs)
Source: ChEA3, literature ChIP-seq library
Content: genes bound by the factor in one published ChIP-seq study

Putative targets (54):
MMUT, HS6ST2, PIGT, NKX2-3, RAI14, UTRN, LAMP3, CSNK1G3, UBE2DNL, TERF1, BNC2, C6, CDH8, RGMA, GOPC, NME6, HMGN5, ASTN2, CDH7, SLC39A10, FHIT, ROBO2, CFTR, PRKN, KCND3,
PHF21A, EFL1, RAD51B, NT5C1B, UNC5D, SLC10A2, PRKAG1, PITPNB, PABPC5, HHIP, HUWE1, GZMB, ROR1, GRIPAP1, TENM2, PDE4B, NTNG2, PLEKHB1, PRKCE, FHL1, NCAM1, NPAS3, TRPS1, CDK14, ZSWIM2,
ASIC2, GPC3, DCBLD1, SLC16A4

Experiment (factor, PMID, method, cell type, species): GLI1 17442700 CHIPCHIP MESC MOUSE
